Organism: Homo sapiens
Source: MSigDB 2026.2.Hs, GO biological process

Members (5):
- ABAT (4-aminobutyrate aminotransferase)
- ALDH1A1 (aldehyde dehydrogenase 1 family member A1)
- ALDH5A1 (aldehyde dehydrogenase 5 family member A1)
- GAD1 (glutamate decarboxylase 1)
- GAD2 (glutamate decarboxylase 2)

Gene list: GOBP_GABA_SHUNT
GABA shunt
Exact source: GO:0006540
